# PMC7862469-13238 2020 779 MOESM4 ESM.xlsx-FOXO3-GE VS WT-GeneID FOXO3

Organism: Homo sapiens
Source: Enrichr library Rummagene transcription factors
Set type: gene sets mined from supplementary tables of open-access papers
Resource: https://rummagene.com/

Genes (548):
PTHLH, NAP1L3, ADGRF4, PLEKHH2, KCNJ8, LRFN5, BST1, ADARB1, SPOCK2, ZNF722, PSG6, GBGT1, SULT4A1, PPFIA2, APBB1IP, MAP2, TIE1, PABPC1L, PDE10A, FSIP2, BCL2A1, IRAK4, TMEM132B, TRMT9B, NDNF,
ESM1, CNTNAP3, TCEAL1, FAM149A, CELF2, FOXF1, ANGPT2, SIX2, TNFAIP6, TNFSF9, PAX8, PCDHB5, MACROD2, FBXO2, ARHGAP6, FOXG1, RAB42, SCN9A, VAX2, UPK1B, CFH, CEACAM1, CRISPLD1, FAM43A, CRABP1,
COL4A4, CDO1, FGFBP3, DRD1, LHX9, TENM4, FGL2, TFAP2B, FRZB, STMN2, EYA4, VCAN, DHRS3, GFRA1, PEX5L, PLPPR4, CHRM2, MPDU1, PITX2, GPR68, SPATA18, CCN3, ENPEP, PILRB, PCDHGA10,
PAQR6, SERTAD4, EFHD1, ADM2, ANXA10, ECHDC3, PTGFRN, NIPAL4, PSG7, FGF7, MSI1, PEX11G, CGREF1, MFAP3L, SHH, POLR3G, TMEM150C, ZNF679, FADS2, PSG9, TMEM88, GPC5, AKR1C4, PNPLA3, CFAP263,
APOBEC3G, MAP3K9, HHIP, EPHA1, RELN, FMNL1, CNTNAP3C, ADGRB3, SH3BGRL2, WDR17, SLC16A14, SNAP25, PCDHB7, TMEM151A, PPP1R14C, FOXP2, TRIM47, ALDH1A3, RARRES1, CYYR1, GRIA3, SMOC1, PIF1, RBM20, ATRNL1,
DHRS9, MEGF10, AKR1C2, FGF16, HHEX, DRAXIN, HSPA4L, CNTN5, TMEM200C, ACVRL1, LBH, PCDHGB4, EMCN, ZNF486, MAGEH1, ST8SIA1, ADRA2C, EPHA5, IL18, MMP16, DOK5, THBD, ADAMTS15, BLK, CADM2,
CCDC184, TCAF2C, NTN4, PKN3, TMEM108, TMEM255B, GALNT14, LPIN3, SYT5, CCDC69, ADCY8, SACK1H, CRACD, DNAJC6, KISS1, CACNA1H, TMEM130, APOBEC3H, PLCB4, BEX1, ARHGAP20, UCN2, CPE, HS3ST1, TNK1,
ISM1, GRHL3, HOMER2, AKR1C3, CPVL, HEPH, SLC35F3, EPHB1, THRB, SIM2, SLC7A14, MNS1, KCNK3, HSPA1B, ATL1, PTGFR, IL1R2, EREG, PCDH10, KIF18B, RHOJ, RNF150, GPC2, PNMA2, SCN2A,
GATA2, VLDLR, BCHE, TCEAL7, HTR1D, OAS3, BTG2, ARL14, PARP8, SLC39A8, HASPIN, BDKRB2, ELFN1, TCEAL3, TMOD2, CCND2, TBL1X, NFATC2, INSYN1, ALDH1L2, TLL1, IRX1, FGB, PLCXD3, SLCO4A1,
ROBO2, ZFYVE28, H1-0, CACHD1, PPM1L, CA12, PCSK1N, GDNF, PDE3B, APOBEC3B, BEX2, PTCHD4, ACTC1, SPC24, MBP, B3GALT5, ATG16L2, PODXL2, CA9, PLCB1, MFSD6, DCBLD2, DMRTA1, SLC28A3, PSG1,
FNDC1, STAC, FRAS1, CSRNP3, BTF3, ANK2, SLC25A45, GRIA1, HSPB6, NCAM1, BIRC3, PRUNE2, GASK1B, PCDHAC2, PLA2R1, SERPINB2, DAW1, STEAP1B, DOK6, MALL, SPOCK1, COL22A1, JAKMIP2, PUS7L, SPATA22,
MAOB, STXBP2, SNCAIP, INKA2, FAM50B, ZNF557, ARID3B, KLF8, INTU, NRN1, SLC17A9, MYOM3, SOX13, SLC15A3, FUCA1, EMB, BOLA2, SLC5A12, SCN3A, BACE2, CARD11, CYFIP2, APOBEC3F, ZNF506, SLC26A6,
VSNL1, RPL36A, FOXF2, DEPDC1B, TSPAN11, CDC20, NR4A3, CMKLR2, MID1IP1, IMPA2, GAL3ST3, CPT1B, MFAP5, GATA6, COL7A1, ATP6AP2, CEACAM5, PLXDC1, GALNT17, TMEM63C, ZNF735, CGA, SLC39A4, LMNTD1, FBXO43,
PCDHA3, PCDHGA11, TRIML2, F8, PSG4, KCNA6, LIN7A, SLC2A12, OLR1, BEND5, PCDHA10, PTGIS, COL11A1, SNTB1, MXRA8, E2F2, CTTNBP2, GPR37, KYNU, CASP1, GALNT5, RNF144A, ANK1, RIPK4, COL4A6,
GUCY1A1, CCDC110, LRP1B, KALRN, ADAM33, GREM2, ZNF558, TWIST2, COLEC10, PSG3, OLFML1, SLC6A17, SLC14A1, ADORA1, PALM3, CCDC68, LMO2, SLITRK1, ABCA8, TNFSF15, SLC1A1, JMJD7-PLA2G4B, CEACAM6, CCDC150, ABCA3,
TMEM40, BATF3, PLA2G4B, NTRK3, FAS, NLGN4Y, PCDHB15, PID1, VSTM4, STEAP1, CMKLR1, PCLO, APOBEC3D, TMEM121, ABLIM1, PLPP3, SGCD, TROAP, POSTN, TCAF2, MBOAT1, GSDMD, PCDHB13, GALNT16, RNF128,
PAG1, WDR62, TNFRSF11B, TNFRSF1B, TPD52L1, IGSF1, AK4, CLSTN2, MEIS1, MMP3, NME5, PRICKLE1, VAV3, ATP2A3, ZFP28, LAMA1, STC2, PGF, TCEAL5, ID4, NUPR1, SLC9A9, TBX1, ITPR1, NKX6-1,
MGP, ARFGEF3, NLGN4X, SLITRK5, INPP5D, EPHA3, LXN, CFAP45, SORL1, PPFIA4, CEACAM21, MMP24, AFF2, DAAM2, CAPN12, CARMIL1, GABRA5, ITPRIPL1, PCDHB8, LEF1, ACTA2, ITPKA, CAMK1D, MAFB, BOLA2B,
RGMA, TNFAIP2, HDAC9, AP1S3, IL13RA2, MEF2C, ZNF423, IGF2, SPTLC3, RAP1GAP2, HTR7, GCA, DIRAS1, ST3GAL6, LRRTM1, GPHRB, ARPP21, SETBP1, SLC16A12, MYRF, SCN2B, CPNE8, RBP1, KCTD16, MMP17,
PSG8, AKR1C1, TIPE3, SPRY1, SLC7A2, S1PR1, CDH23, SAMD5, PLAC9, RTEL1, CDKN2A, NEURL1B, ACBD6, ZMAT4, TRH, PTGIR, TBL1Y, CHRNA9, CSF3, MXD3, LRRN1, TBX20, PITX1, EGF, DSP,
CTR9, ARHGAP22, CSRP1, ATP10A, HTRA1, F3, NRXN3, TNFRSF11A, PCSK1, PDLIM3, GPC6, EIF4B, TSPYL5, NCAM2, SYNDIG1, GALNT18, SPON2, CHTF18, CEACAM7, TOX, CNTNAP3B, KCNT2, PLA2G4A, COL14A1, MSX2,
EMILIN2, FAM110B, IGFN1, FAT3, AK4P3, ZNF296, CHRDL1, NDN, ROR1, SYT11, CFI, HLX, GUCY1B1, SPOCK3, GPHRA, LINGO2, GPR156, TSLP, ST8SIA4, CDH24, ASRGL1, PLCL1, HEY2

Study: PMC7862469
